negative regulation of vascular associated smooth muscle cell migration
Gallus gallus, Gene Ontology annotations

Any process that stops, prevents or reduces the frequency, rate or extent of vascular associated smooth muscle cell migration.

Identifier: GO:1904753
Synonyms: down regulation of vascular associated smooth muscle cell migration; down regulation of vascular smooth muscle cell migration; down-regulation of vascular associated smooth muscle cell migration; down-regulation of vascular smooth muscle cell migration; downregulation of vascular associated smooth muscle cell migration; downregulation of vascular smooth muscle cell migration
Parent terms: is a negative regulation of smooth muscle cell migration; is a regulation of vascular associated smooth muscle cell migration
Regulates: negatively regulates vascular associated smooth muscle cell migration
Aspect: biological process
Evidence codes: IEA electronic annotation

Genes annotated directly (2):
- ADIPOQ (adiponectin, C1Q and collagen domain containing): involved in, IEA
- MEF2C (myocyte enhancer factor 2C): involved in, IEA
